# neural crest cell development

Organism: Homo sapiens
Source: Harmonizome dataset GO Biological Process Annotations 2025
Set type: biological process
Association: gene-biological process associations from curated gene annotations
Measurement: association by literature curation

The process aimed at the progression of a neural crest cell over time, from initial commitment of the cell to its specific fate, to the fully functional differentiated cell. (Gene Ontology, GO_0014032)

Genes (44):
ARB2A, CDH2, CORO1C, CYP26C1, ERBB4, GDNF, HTR2B, KBTBD8, KLHL12, NOLC1, NRG1, NRP1, NRTN, PDCD6, PEF1, PHACTR4, RADIL, SEMA3A, SEMA3B, SEMA3C, SEMA3D, SEMA3E, SEMA3F, SEMA3G, SEMA4A,
SEMA4B, SEMA4C, SEMA4D, SEMA4F, SEMA4G, SEMA5A, SEMA5B, SEMA6A, SEMA6B, SEMA6C, SEMA6D, SEMA7A, SHH, SNAI2, SOX10, SOX8, TAPT1, TBX1, TCOF1

Link: http://amigo.geneontology.org/amigo/term/GO:0014032
